Organism: Canis lupus familiaris
Source: Gene Ontology annotations
Aspect: molecular function
Evidence codes: IEA electronic annotation

Genes annotated directly (1):
- SLC41A1 (solute carrier family 41 member 1): enables, IEA

GO term: magnesium:sodium antiporter activity
Catalysis of the reaction: Na+(in) + Mg2+(out) = Na+(out) + Mg2+(in).
Identifier: GO:0061768
Parent terms: is a sodium ion transmembrane transporter activity; is a magnesium ion transmembrane transporter activity; is a metal cation:monoatomic cation antiporter activity
